Relations of Homo sapiens CYB561 in MSigDB transcription factor motif sets, through Pathway Commons

CYB561 has its expression controlled by ETS2; FOXO4.